Cell type: lymph node lymphatic vessel endothelial cell, prostate
Species: Homo sapiens
Database: Human Reference Atlas ASCT+B tables
Located in: lymph vessel
Organ: prostate
References: doi:10.1002/path.5751

Gene markers (3):
FLT4 LYVE1 PECAM1
